GO term: cellular response to histamine
Species: Macaca mulatta
Database: Gene Ontology annotations
Description: Any process that results in a change in state or activity of a cell (in terms of movement, secretion, enzyme production, gene expression, etc.) as a result of a histamine stimulus. Histamine, the biogenic amine 2-(1H-imidazol-4-yl)ethanamine, is involved in local immune responses as well as regulating physiological function in the gut and acting as a neurotransmitter.
Identifier: GO:0071420
Synonyms: cellular response to histamine stimulus
Parent terms: is a response to histamine; is a cellular response to nitrogen compound
Aspect: biological process
Evidence codes: IEA electronic annotation; ISS sequence or structural similarity

Genes annotated directly (1):
- GABRB2 (gamma-aminobutyric acid type A receptor subunit beta2): involved in, ISS

Genes annotated directly: involved in, IEA (4):
DIAPH1, GABRB3, GABRG2, HRH1
